Organism: Homo sapiens
Source: Human Phenotype Ontology gene annotations

Genes with this phenotype in their diseases (1):
- COL1A1 (collagen type I alpha 1 chain): Caffey disease (OMIM:114000)

Phenotype: Thickened cortex of the mandible
Abnormal thickening of the cortex of the mandible.
Identifier: HP:6000937
Synonyms: Broad cortex of mandible; Cortical thickening of the mandible; Thickened cortices of mandible
Parent terms: is a Abnormal mandible morphology
